Set: MAP2K3
Organism: Homo sapiens
Source: Harmonizome dataset MSigDB Cancer Gene Co-expression Modules
Set type: co-expressed gene
Association: gene-gene associations by co-expression of genes across collections of microarray samples
Measurement: gene expression by microarray or RNA-seq
mitogen-activated protein kinase kinase 3. The protein encoded by this gene is a dual specificity protein kinase that belongs to the MAP kinase kinase family. This kinase is activated by mitogenic and environmental stress, and participates in the MAP kinase-mediated signaling cascade. It phosphorylates and thus activates MAPK14/p38-MAPK. This kinase can be activated by insulin, and is necessary for the expression of glucose transporter. Expression of RAS oncogene is found to result in the accumulation of the active form of this kinase, which thus leads to the constitutive activation of MAPK14, and confers oncogenic transformation of primary cells. The inhibition of this kinase is involved in the pathogenesis of Yersina pseudotuberculosis. Multiple alternatively spliced transcript variants that encode distinct isoforms have been reported for this gene. [provided by RefSeq, Jul 2008] (NCBI Entrez Gene Database, 5606)
Link: http://www.broadinstitute.org/gsea/msigdb/cards/GNF2_MAP2K3

Genes (75):
- AHSP (alpha hemoglobin stabilizing protein)
- ALAD (aminolevulinate dehydratase)
- ALAS2 (5'-aminolevulinate synthase 2)
- ANK1 (ankyrin 1)
- BLVRB (biliverdin reductase B)
- BNIP3L (BCL2 interacting protein 3 like)
- BSG (basigin (Ok blood group))
- CA1 (carbonic anhydrase 1)
- CA2 (carbonic anhydrase 2)
- CAT (catalase)
- CDC27 (cell division cycle 27)
- CLIC2 (CLIC family member 2)
- CROCCP2 (CROCC pseudogene 2)
- CTSE (cathepsin E)
- DCAF11 (DDB1 and CUL4 associated factor 11)
- EIF1AY (eukaryotic translation initiation factor 1A Y-linked)
- EIF2AK1 (eukaryotic translation initiation factor 2 alpha kinase 1)
- EPB42 (erythrocyte membrane protein band 4.2)
- ERMAP (erythroblast membrane associated protein (Scianna blood group))
- FBXO7 (F-box protein 7)
- FBXO9 (F-box protein 9)
- FECH (ferrochelatase)
- FOXO3 (forkhead box O3)
- GLRX5 (glutaredoxin 5)
- GYPA (glycophorin A (MNS blood group))
- GYPB (glycophorin B (MNS blood group))
- GYPC (glycophorin C (Gerbich blood group))
- GYPE (glycophorin E (MNS blood group))
- H1-0 (H1.0 linker histone)
- H4C3 (H4 clustered histone 3)
- HBQ1 (hemoglobin subunit theta 1)
- HDGF (heparin binding growth factor)
- HMBS (hydroxymethylbilane synthase)
- KAT2B (lysine acetyltransferase 2B)
- KLF1 (KLF transcription factor 1)
- MAP2K3 (mitogen-activated protein kinase kinase 3)
- MARCHF8 (membrane associated ring-CH-type finger 8)
- MARK3 (microtubule affinity regulating kinase 3)
- MKRN1 (makorin ring finger protein 1)
- MPP1 (MAGUK p55 scaffold protein 1)
- NARF (nuclear prelamin A recognition factor)
- NCOA4 (nuclear receptor coactivator 4)
- NFE2 (nuclear factor, erythroid 2)
- NUDT4 (nudix hydrolase 4)
- OSBP2 (oxysterol binding protein 2)
- PNP (purine nucleoside phosphorylase)
- PPOX (protoporphyrinogen oxidase)
- PSMD9 (proteasome 26S subunit, non-ATPase 9)
- RAD23A (RAD23 nucleotide excision repair protein A)
- RANBP10 (RAN binding protein 10)
- RBM38 (RNA binding motif protein 38)
- RCL1 (RNA terminal phosphate cyclase like 1)
- RHAG (Rh associated glycoprotein)
- RHCE (Rh blood group CcEe antigens)
- RHD (Rh blood group D antigen)
- RPIA (ribose 5-phosphate isomerase A)
- SELENBP1 (selenium binding protein 1)
- SLC12A3 (solute carrier family 12 member 3)
- SLC22A4 (solute carrier family 22 member 4)
- SLC4A1 (solute carrier family 4 member 1 (Diego blood group))
- SNCA (synuclein alpha)
- SPTA1 (spectrin alpha, erythrocytic 1)
- SPTB (spectrin beta, erythrocytic)
- TAL1 (TAL bHLH transcription factor 1, erythroid differentiation factor)
- TFDP1 (transcription factor Dp-1)
- TMCC2 (transmembrane and coiled-coil domain family 2)
- TOP1 (DNA topoisomerase I)
- TRAK2 (trafficking kinesin protein 2)
- TRIM10 (tripartite motif containing 10)
- TSPO2 (translocator protein 2)
- UBAC1 (UBA domain containing 1)
- UROD (uroporphyrinogen decarboxylase)
- USP15 (ubiquitin specific peptidase 15)
- XK (X-linked Kx blood group antigen, Kell and VPS13A binding protein)
- XPO7 (exportin 7)
